PRDX2 (Homo sapiens): relations recorded in curated interaction databases

PRDX2 interacts with A2M (IntAct/BioGRID) [PMID 21163940]; AAR2 (BioGRID) [PMID 28515276]; ABCC6 (BioGRID) [PMID 29704455]; ACO2 (BioGRID) [PMID 27684187]; ACOT9 (BioGRID) [PMID 31536960]; ACTR2 (BioGRID) [PMID 35271311]; AGR2 (BioGRID) [PMID 30575818]; AIMP2 (BioGRID) [PMID 35546148]; AKAP13 (BioGRID) [PMID 32203420]; AKTIP (BioGRID) [PMID 27512140]; ANAPC15 (IntAct/BioGRID) [PMID 26496610]; ANKRA2 (IntAct/BioGRID) [PMID 25752541]; ANKRD40 (BioGRID) [PMID 33961781]; ANXA11 (BioGRID) [PMID 26344197]; ANXA2 (BioGRID) [PMID 26344197]; APOE (BioGRID) [PMID 21163940]; APP (BioGRID) [PMID 21832049]; ARHGAP31 (IntAct/BioGRID) [PMID 32203420]; ARHGAP35 (BioGRID) [PMID 32203420]; ARHGAP39 (BioGRID) [PMID 32203420]; ARHGEF17 (IntAct/BioGRID) [PMID 32203420]; ARMC8 (BioGRID) [PMID 29911972]; ASS1 (BioGRID) [PMID 26344197]; ASXL1 (BioGRID) [PMID 36180891]; ASXL2 (BioGRID) [PMID 36180891].
PRDX2 interacts with ASXL3 (BioGRID) [PMID 36180891]; ATG16L1 (BioGRID) [PMID 30196744]; ATP6V1A (BioGRID) [PMID 22939629]; ATXN3 (BioGRID) [PMID 30455355]; BAD (IntAct/BioGRID) [PMID 21988832]; BAP1 (BioGRID) [PMID 35446349]; BAX (BioGRID) [PMID 26344197]; BCAR1 (IntAct) [PMID 28007913]; BIRC3 (BioGRID) [PMID 30948266]; BMI1 (IntAct) [PMID 34316702]; BRAF (BioGRID) [PMID 27684187]; BTF3 (BioGRID) [PMID 33644029]; BTRC (BioGRID) [PMID 37689310]; CA4 (IntAct/BioGRID) [PMID 21988832]; CACYBP (BioGRID) [PMID 22863883]; CAND1 (IntAct/BioGRID) [PMID 21145461]; CAT (BioGRID) [PMID 26344197]; CCP110 (IntAct) [PMID 35709258]; CCT2 (BioGRID) [PMID 33961781]; CCT3 (BioGRID) [PMID 33961781]; CCT4 (BioGRID) [PMID 33961781]; CCT5 (BioGRID) [PMID 33961781]; CCT6A (BioGRID) [PMID 33961781]; CCT6B (BioGRID) [PMID 33961781]; CCT7 (BioGRID) [PMID 33961781].
PRDX2 interacts with CCT8 (BioGRID) [PMID 33961781]; CD274 (BioGRID) [PMID 32941674]; CD320 (BioGRID) [PMID 21988832]; CDC37 (IntAct/BioGRID) [PMID 21163940]; CDK1 (BioGRID) [PMID 11986303, 26344197]; CDK2 (BioGRID) [PMID 21319273]; CDK5RAP2 (IntAct) [PMID 35709258]; CDK9 (BioGRID) [PMID 27684187]; CEP152 (IntAct) [PMID 35709258]; CEP170 (IntAct) [PMID 35709258]; CEP192 (IntAct) [PMID 35709258]; CEP63 (IntAct) [PMID 35709258]; CFH (BioGRID) [PMID 34943047]; CFTR (IntAct/BioGRID) [PMID 26618866, 29924966, 31324722, 36012204]; CHMP4C (BioGRID) [PMID 31586073]; CIC (BioGRID) [PMID 29844126]; CLIC4 (BioGRID) [PMID 31536960]; CNTROB (IntAct) [PMID 35709258]; COL14A1 (IntAct/BioGRID) [PMID 27173435]; COLEC10 (HPRD) [PMID 16236267]; COP1 (BioGRID) [PMID 37689310]; COPB2 (BioGRID) [PMID 35271311]; COPE (BioGRID) [PMID 35271311]; COPS5 (BioGRID) [PMID 21988832]; CRYZ (BioGRID) [PMID 31536960].
PRDX2 interacts with CUL1 (IntAct/BioGRID) [PMID 21145461]; CUL2 (IntAct/BioGRID) [PMID 21145461]; CUL3 (BioGRID) [PMID 35563538]; CYCS (BioGRID) [PMID 22939629]; CYLD (BioGRID) [PMID 27591049]; DAZAP1 (BioGRID) [PMID 26344197]; DCAF10 (BioGRID) [PMID 37689310]; DCAF12 (BioGRID) [PMID 37689310]; DCAF13 (BioGRID) [PMID 37689310]; DDRGK1 (BioGRID) [PMID 32807901]; DDX39B (BioGRID) [PMID 32989256]; DLD (IntAct/BioGRID) [PMID 29128334]; DNM1L (IntAct/BioGRID) [PMID 29128334]; DNMT3A (IntAct) [PMID 30245403]; DPYSL2 (BioGRID) [PMID 30315937]; DPYSL4 (BioGRID) [PMID 33961781]; DUT (BioGRID) [PMID 26344197]; DUX4 (BioGRID) [PMID 26816005]; DUX4L9 (BioGRID) [PMID 26816005]; DVL2 (BioGRID) [PMID 36398662]; DYRK2 (IntAct) [PMID 32707033]; ECSIT (IntAct/BioGRID) [PMID 21163940]; EFTUD2 (BioGRID) [PMID 28515276]; EGLN3 (BioGRID) [PMID 26972000]; ESR1 (BioGRID) [PMID 23576398].
PRDX2 interacts with ESR2 (BioGRID) [PMID 29509190]; EWSR1 (BioGRID) [PMID 24999758]; EXOC6 (IntAct/BioGRID) [PMID 21163940]; EZH2 (BioGRID) [PMID 36517590]; FAM171A2 (BioGRID) [PMID 33961781]; FGD5 (BioGRID) [PMID 32203420]; FHIP2A (IntAct) [PMID 34882091]; FKBP5 (BioGRID) [PMID 35831314]; FN1 (BioGRID) [PMID 19738201]; FOLR1 (BioGRID) [PMID 34185411]; FOXA1 (BioGRID) [PMID 27926873]; FSCN1 (BioGRID) [PMID 26344197]; FUBP1 (BioGRID) [PMID 26344197]; FXN (BioGRID) [PMID 31536960]; FYN (IntAct/BioGRID) [PMID 31980649]; GABARAP (IntAct) [PMID 20562859]; GABARAPL1 (IntAct) [PMID 20562859]; GABARAPL2 (IntAct) [PMID 20562859]; GAPDH (BioGRID) [PMID 26344197, 35831314]; GATD3 (BioGRID) [PMID 31536960]; GLOD4 (BioGRID) [PMID 26344197]; GLRX5 (BioGRID) [PMID 31536960]; GNB2 (BioGRID) [PMID 37689310]; GPX4 (BioGRID) [PMID 26344197]; GSTP1 (BioGRID) [PMID 31536960].
PRDX2 interacts with HADH (BioGRID) [PMID 31536960]; HDAC4 (BioGRID) [PMID 27684187]; HDAC6 (BioGRID) [PMID 35676659]; HECTD1 (BioGRID) [PMID 33711283]; HECW2 (BioGRID) [PMID 24163370]; HEXIM1 (BioGRID) [PMID 29845934]; HINT1 (BioGRID) [PMID 26344197]; HMGN2 (BioGRID) [PMID 35831314]; HSD17B10 (IntAct/BioGRID) [PMID 29128334]; HSPA1A (BioGRID) [PMID 32687490]; HSPA1B (BioGRID) [PMID 32687490]; HSPA5 (BioGRID) [PMID 35831314]; HSPA7 (BioGRID) [PMID 32687490]; HSPA8 (BioGRID) [PMID 32687490]; IFIT5 (IntAct/BioGRID) [PMID 21163940]; INS (BioGRID) [PMID 32457219]; IPO11 (BioGRID) [PMID 22863883]; ITGA4 (BioGRID) [PMID 22623428]; JUN (IntAct) [PMID 25609649]; JUP (BioGRID) [PMID 27684187]; KAT6A (BioGRID) [PMID 36180891]; KCTD5 (IntAct/BioGRID) [PMID 27173435]; KHSRP (BioGRID) [PMID 26344197]; KIAA1549 (BioGRID) [PMID 27684187]; LAP3 (BioGRID) [PMID 26344197, 31536960].
PRDX2 interacts with LARP7 (BioGRID) [PMID 29845934]; LARS1 (BioGRID) [PMID 27684187]; LDHA (BioGRID) [PMID 26344197]; LGALS8 (BioGRID) [PMID 34225486]; LGALS9 (BioGRID) [PMID 31995728]; LOXL2 (BioGRID) [PMID 31409639]; LRRK2 (IntAct/BioGRID) [PMID 31046837]; MAK (IntAct/BioGRID) [PMID 27173435]; MALAT1 (BioGRID) [PMID 28973437]; MAP1LC3A (IntAct) [PMID 20562859]; MAP1LC3B (IntAct) [PMID 20562859]; MAP4K5 (BioGRID) [PMID 32640226]; MAPT (IntAct) [PMID 35063084]; MAST1 (IntAct/BioGRID) [PMID 21163940]; MCM2 (BioGRID) [PMID 25963833]; METTL1 (BioGRID) [PMID 22863883]; METTL14 (IntAct/BioGRID) [PMID 29507755]; METTL3 (IntAct/BioGRID) [PMID 29507755]; MPP1 (IntAct/BioGRID) [PMID 26496610]; MSH6 (BioGRID) [PMID 26344197]; MYC (BioGRID) [PMID 29467282, 35013218, 36424410]; MYCN (BioGRID) [PMID 35013218]; NAA40 (BioGRID) [PMID 33916271]; NANS (BioGRID) [PMID 26344197]; NAXD (BioGRID) [PMID 26344197].
PRDX2 interacts with NDN (IntAct/BioGRID) [PMID 32529326]; NEDD4 (IntAct/BioGRID) [PMID 24981860]; NEK2 (BioGRID) [PMID 29863498]; NES (IntAct/BioGRID) [PMID 26496610]; NFKB1 (IntAct) [PMID 25609649]; NGB (BioGRID) [PMID 31405213]; NLGN3 (IntAct/BioGRID) [PMID 21988832]; NLRP7 (BioGRID) [PMID 33838681]; NR2C2 (BioGRID) [PMID 30463901]; ODF2 (IntAct) [PMID 35709258]; OTUB1 (IntAct/BioGRID) [PMID 26752685]; PAGE4 (BioGRID) [PMID 32698014]; PAICS (BioGRID) [PMID 26344197]; PANK4 (BioGRID) [PMID 33961781]; PARK7 (BioGRID) [PMID 22939629]; PCBP1 (BioGRID) [PMID 26344197, 27684187]; PCDH7 (BioGRID) [PMID 36762613]; PCK1 (BioGRID) [PMID 33961781]; PCMT1 (BioGRID) [PMID 26344197]; PDCD6IP (BioGRID) [PMID 26344197]; PDCL (BioGRID) [PMID 33961781]; PDCL3 (BioGRID) [PMID 33961781]; PDGFRB (HPRD) [PMID 15902258]; PGAM1 (BioGRID) [PMID 26344197]; PHB1 (BioGRID) [PMID 27025967].
PRDX2 interacts with PIH1D1 (BioGRID) [PMID 28515276]; PINK1 (BioGRID) [PMID 31300519]; PKM (BioGRID) [PMID 22939629, 31536960]; PLEKHA4 (BioGRID) [PMID 31091453]; PMPCA (BioGRID) [PMID 31536960]; POC5 (IntAct) [PMID 35709258]; PPA1 (BioGRID) [PMID 26344197]; PPIE (BioGRID) [PMID 27684187]; PPP2R1A (IntAct/BioGRID/HPRD) [PMID 17540176]; PPP2R1B (IntAct/BioGRID/HPRD) [PMID 17540176]; PPP2R5D (BioGRID) [PMID 22863883]; PPT1 (BioGRID) [PMID 25865307, 26217791]; PRC1 (BioGRID) [PMID 31586073]; PRDX1 (BioGRID) [PMID 22863883, 22939629, 26344197]; PRDX3 (IntAct/BioGRID) [PMID 26344197, 27173435]; PRDX4 (BioGRID) [PMID 21988832]; PRDX5 (BioGRID) [PMID 22939629, 26344197, 31536960]; PRDX6 (BioGRID) [PMID 22939629, 26344197, 31536960]; PRKN (IntAct/BioGRID) [PMID 25959826, 32929329, 35256949]; PRMT1 (BioGRID) [PMID 34728620]; PRNP (BioGRID) [PMID 36543142]; PRPF8 (BioGRID) [PMID 28515276]; PSEN1 (BioGRID) [PMID 21163940]; PSMA7 (BioGRID) [PMID 35831314]; PWP1 (BioGRID) [PMID 37689310].
PRDX2 interacts with RAC2 (BioGRID) [PMID 31871319]; RAD52 (IntAct/BioGRID) [PMID 19338310]; RAF1 (IntAct) [PMID 37045861]; RALBP1 (IntAct/BioGRID) [PMID 31980649]; RANBP9 (BioGRID) [PMID 34383978]; RBBP4 (BioGRID) [PMID 37689310]; RBBP7 (BioGRID) [PMID 37689310]; RBM39 (BioGRID) [PMID 28302793]; RBX1 (BioGRID) [PMID 34384442]; RECQL4 (BioGRID) [PMID 29229926]; RETREG2 (IntAct/BioGRID) [PMID 26496610]; RHOA (BioGRID) [PMID 31871319]; RHOB (BioGRID) [PMID 31871319]; RHOC (BioGRID) [PMID 31871319]; RHOD (BioGRID) [PMID 31871319]; RIF1 (BioGRID) [PMID 22939629]; RIN3 (IntAct/BioGRID) [PMID 32552912]; RNASEH2A (IntAct/BioGRID) [PMID 26496610]; RNF32 (IntAct/BioGRID) [PMID 21163940]; RNF8 (BioGRID) [PMID 35831895]; RPL12 (IntAct/BioGRID) [PMID 30021884]; RPL4 (BioGRID) [PMID 34117220]; RTL9 (IntAct/BioGRID) [PMID 27173435]; RUFY1 (BioGRID) [PMID 36282215]; SALL1 (BioGRID) [PMID 34795231].
PRDX2 interacts with SAR1B (BioGRID) [PMID 35271311]; SAT1 (BioGRID) [PMID 21988832]; SEC23IP (BioGRID) [PMID 22939629]; SGSH (BioGRID) [PMID 22939629]; SH2D3C (IntAct/BioGRID) [PMID 31980649]; SLC25A20 (BioGRID) [PMID 31536960]; SMU1 (BioGRID) [PMID 37689310]; SNCA (BioGRID) [PMID 36634849]; SOD1 (IntAct/BioGRID) [PMID 22939629, 26344197, 29128334]; SOX2 (BioGRID) [PMID 34732716]; SPR (BioGRID) [PMID 26344197]; SPRTN (BioGRID) [PMID 33567341]; STAT3 (IntAct/DIP) [PMID 25402766]; STK4 (IntAct) [PMID 23386615]; SYDE1 (BioGRID) [PMID 32203420]; SYNJ2BP (BioGRID) [PMID 31536960]; TAF15 (BioGRID) [PMID 29884807]; TALDO1 (BioGRID) [PMID 26344197]; TAPT1 (BioGRID) [PMID 26496610]; TCP1 (BioGRID) [PMID 33961781]; TENT5C (BioGRID) [PMID 32963011]; TFCP2 (BioGRID) [PMID 31501420]; TGOLN2 (BioGRID) [PMID 35696571]; TIFAB (IntAct) [PMID 32101751]; TIPRL (BioGRID) [PMID 22939629].
PRDX2 interacts with TMEM9 (BioGRID) [PMID 22939629]; TP53 (BioGRID) [PMID 32807901]; TPI1 (BioGRID) [PMID 26344197]; TPM3P4 (BioGRID) [PMID 22939629]; TRAPPC12 (BioGRID) [PMID 33961781]; TRIM25 (BioGRID) [PMID 29117863]; TRIM67 (BioGRID) [PMID 36215168]; TUBA1A (BioGRID) [PMID 33961781]; TXN (IntAct/DIP/BioGRID) [PMID 17557078, 25402766, 26344197]; TXNDC5 (BioGRID) [PMID 23713588]; TXNDC9 (BioGRID) [PMID 33961781]; U2AF2 (BioGRID) [PMID 26641092]; UBA3 (BioGRID) [PMID 22939629]; UBB (BioGRID) [PMID 33961781]; UBC (BioGRID) [PMID 27182664]; UBE2H (BioGRID) [PMID 22939629]; UBE2M (BioGRID) [PMID 28581483]; UBE2O (BioGRID) [PMID 36273042]; UBE2T (BioGRID) [PMID 26344197]; UBQLN2 (BioGRID) [PMID 30442662]; UCHL5 (BioGRID) [PMID 21800051]; UFL1 (BioGRID) [PMID 32807901]; URM1 (BioGRID) [PMID 22939629]; USP11 (BioGRID) [PMID 33567341, 36490346]; UTY (BioGRID) [PMID 21988832].
PRDX2 interacts with VCAM1 (IntAct/BioGRID) [PMID 19738201, 22623428]; VCP (BioGRID) [PMID 35562734]; VIRMA (BioGRID) [PMID 29507755]; WDR77 (BioGRID) [PMID 28977470]; WTAP (IntAct/BioGRID) [PMID 29507755]; XIAP (BioGRID) [PMID 30778852]; YAF2 (BioGRID) [PMID 27684187]; YAP1 (BioGRID) [PMID 31501420]; YWHAZ (IntAct/BioGRID) [PMID 21988832]; ZC3H18 (BioGRID) [PMID 29298432]; ZRANB1 (BioGRID) [PMID 35944360].